Phenotype: normal histone H3-K9 dimethylation at silent mating-type cassette during vegetative growth
Species: Schizosaccharomyces pombe
Database: PomBase single-locus phenotype annotations
Description: A cellular process phenotype observed in the vegetative growth phase of the life cycle in which the dimethylation of lysine at position 9 of histone H3 in silent mating-type cassettes is normal (i.e. indistinguishable from wild type).
Identifier: FYPO:0002358
Synonyms: normal histone H3-K9 dimethylation at mating-type region heterochromatin during vegetative growth; normal histone H3K9me2 at silent mating-type cassette during vegetative growth; normal silent mating-type cassette histone H3-K9 dimethylation during vegetative growth
Parent terms: is a normal histone H3-K9 methylation during vegetative growth

Genes whose perturbation gives this phenotype (4):
- clr5 (silencing factor Clr5): clr5delta (deletion, Chromatin immunoprecipitation experiment) PMID:21253571
- cid14 (TRAMP complex poly(A) polymerase subunit Cid14): cid14delta (deletion, Chromatin immunoprecipitation experiment) PMID:22683269
- swi6 (heterochromatin (HP1) family chromodomain protein Swi6): swi6-KR25A+SV40NLS (fusion_or_chimera, Not assayed or wild type, Chromatin immunoprecipitation experiment) PMID:22683269
- clr4 (histone lysine H3-K9 methyltransferase (Suv39) Clr4): clr4-W31G (amino_acid_mutation, Not assayed or wild type, Chromatin immunoprecipitation experiment) PMID:27648579
